microRNA set: very-low-density lipoprotein particle (GO:0034361)
Species: Mus musculus
Database: miEAA, GO Annotations indirect mature

microRNAs (20):
- mmu-miR-106a-5p
- mmu-miR-1192
- mmu-miR-122-5p
- mmu-miR-135a-5p
- mmu-miR-15a-5p
- mmu-miR-16-5p
- mmu-miR-17-5p
- mmu-miR-181a-5p
- mmu-miR-1912-3p
- mmu-miR-200b-3p
- mmu-miR-20a-5p
- mmu-miR-329-3p
- mmu-miR-340-5p
- mmu-miR-362-3p
- mmu-miR-466f-3p
- mmu-miR-466i-3p
- mmu-miR-466l-3p
- mmu-miR-495-3p
- mmu-miR-541-5p
- mmu-miR-669f-3p
